# hydrolethalus syndrome 2

Organism: Mus musculus
Source: Alliance of Genome Resources disease annotations
Evidence codes: IEA electronic annotation

A hydrolethalus syndrome that has material basis in homozygous or compound heterozygous mutation in the KIF7 gene on chromosome 15q26.1.

Associated genes (1):
- Kif7 (kinesin family member 7): implicated via orthology, IEA based on KIF7 (Hsa)

Identifier: DOID:0111356
Synonyms: HLS2
Parent terms: is a hydrolethalus syndrome
